Phenotype: Nut food product allergy
Species: Homo sapiens
Database: Human Phenotype Ontology gene annotations
Description: Hypersensitivity in form of an adverse immune reaction against nut food products.
Identifier: HP:0410331
Synonyms: Allergy to nut food products; IgE-mediated nut food product allergy; Immunoglobulin E-mediated nut food product allergy; Nut allergy
Parent terms: is a Plant based food allergy

Genes with this phenotype in their diseases (1):
- SPINK5 (serine peptidase inhibitor Kazal type 5): Netherton syndrome (OMIM:256500, 2/2)
